Organism: Gallus gallus
Source: Gene Ontology annotations
Aspect: biological process
Evidence codes: IEA electronic annotation

Genes annotated directly (1):
- TAPBPL (TAP binding protein like): involved in, IEA

GO term: negative regulation of antigen processing and presentation of peptide antigen via MHC class I
Any process that stops, prevents, or reduces the frequency, rate, or extent of antigen processing and presentation of peptide antigen via MHC class I.
Identifier: GO:0002590
Synonyms: down regulation of antigen processing and presentation of peptide antigen via MHC class I; down-regulation of antigen processing and presentation of peptide antigen via MHC class I; downregulation of antigen processing and presentation of peptide antigen via MHC class I; negative regulation of peptide antigen processing and presentation via MHC class I
Parent terms: is a negative regulation of antigen processing and presentation of peptide antigen; is a regulation of antigen processing and presentation of peptide antigen via MHC class I
Regulates: negatively regulates antigen processing and presentation of peptide antigen via MHC class I
